Gene set: toluene
Species: Homo sapiens
Database: Harmonizome dataset GeneRIF Biological Term Annotations
Description: The simplest member of the class toluenes consisting of a benzene core which bears a single methyl substituent. (Chemical Entities of Biological Interest Ontology, CHEBI_17578)
Set type: biological term
Association: gene-biological term associations from literature-supported statements describing functions of genes
Measurement: association by literature curation

Genes (10):
- CTNNA3 (catenin alpha 3)
- CYP2E1 (cytochrome P450 family 2 subfamily E member 1)
- FTL (ferritin light chain)
- HLA-DPB1 (major histocompatibility complex, class II, DP beta 1)
- HLA-DQB1 (major histocompatibility complex, class II, DQ beta 1)
- HLA-DRB1 (major histocompatibility complex, class II, DR beta 1)
- HMOX1 (heme oxygenase 1)
- TGM2 (transglutaminase 2)
- TRPA1 (transient receptor potential cation channel subfamily A member 1)
- VEGFA (vascular endothelial growth factor A)
